Organism: Mus musculus (genes given as human orthologs)
Source: ChEA3, literature ChIP-seq library
Content: genes bound by the factor in one published ChIP-seq study

Putative targets (1632):
FNIP1, SESN1, CUX1, CALHM2, SLC7A6, B4GALNT1, PSMD1, AAGAB, FAF1, ERCC5, ASIC4, TOX4, ATAD2B, RPP25, MARK3, B3GNT9, TEX14, IRF1, LST1, CEP95, PLEKHA4, CPT1C, DCAF13, UBE2K, DENND3,
ITSN1, PGP, LRRC8D, RAP2B, SLC26A11, LRRFIP1, EZH1, TFDP2, DAZAP2, MAP1LC3B, PDSS1, H4C16, VPS52, FBXO21, SLC31A2, CAMKK1, TAS1R3, UBE2T, DDX59, MTG1, TBC1D22B, GEM, NFKBIL1, PGK1, ATP6V0A1,
NOL9, RAB17, TMEM185B, MC5R, ILK, HOOK3, MMP28, FHIP2A, MAP2K2, HPS6, TMBIM4, NSL1, DPCD, RAB19, ZSCAN21, SSBP1, KLHL10, TTL, DCTD, MED28, DMRTA2, MBLAC2, TRABD, ADGRL1, RCN3,
WAC, SLC36A2, PCM1, MRPL23, KIFC2, GSTM1, MAPRE2, EFL1, STAG1, GIMAP6, CTTNBP2NL, SLC16A1, USP30, HNRNPF, POLR3B, P2RX7, SBK1, ZBTB41, PITPNA, HSF1, MROH1, AP4M1, MEX3C, PPFIBP1, FANCL,
BIVM, SRSF10, MRPS31, FTH1, UNC13A, SESN3, SNORD73B, TNFRSF12A, RBM33, TMED2, RCBTB2, PHOSPHO2, ANKLE1, PHLDA3, CSRP1, UTP3, IFITM3, TDG, NAGK, SNHG7, NIPSNAP2, PCSK7, POLR2E, DNAAF5, ZC3H4,
DUSP6, DENND1B, AGK, ENTPD7, DSTYK, WNT6, CALU, WDR41, GCNT2, DCAF8, PPIB, TCP1, CDHR4, PIBF1, MPO, KLC4, PRP4K, FAM133B, CCND3, SAE1, POMC, H2BP2, PHF12, MSH6, HNRNPH1,
COPA, PIH1D2, TRPV2, RBBP7, TRIM32, SNORD93, TBCK, NT5DC3, TBX3, HMGXB4, CARM1, RSRC1, DCTN5, AOX1, LTA, ZNF148, LAPTM4B, NHLRC4, PDE8A, TTC21A, DUSP7, PKDCC, RNASE4, ZMAT5, HM13,
STK16, INTS5, PIGL, GNGT2, HTR3A, ING1, PHAX, TNKS2, COX20, USP49, RCBTB1, LBR, NUP214, MTDH, BIRC6, PPA2, TMEM175, DDIT4, RPS18, CDIPT, JUN, TUFM, CBFB, NEK2, ATG4C,
MSH2, SLC52A1, SETD1A, TYROBP, RRP9, SRSF3, PLPP6, NMT2, LYL1, ERCC4, PI16, CYB5R1, MARS2, TMEM80, VPS16, OBSCN, RAB11FIP3, ANKRD54, CASD1, NDUFV2, BAG6, PRKCQ, MYO19, PCIF1, SCARNA2,
PSMA6, CEBPD, PHF20, DNTT, SRM, DIMT1, GBE1, CLPTM1L, SRI, MEAF6, SNRNP200, NT5M, SENP6, MRPS2, POLR1A, SMG1, NEMP2, GCLC, FBXO22, CELF1, ODF4, NDUFC2, CYP46A1, MIR191, CD244,
GALK2, CEP250, CERS2, RFX7, HHEX, NOL10, SF3B5, F2RL3, RASGRP4, ZNRF1, ATXN2, USO1, RAVER1, MCL1, RPL27, ELF1, SOCS4, POGLUT3, PRKDC, PACC1, TBP, BBC3, COPS8, LRRC61, VAMP1,
EXOSC7, COX5A, NPM3, MRPS18C, TFDP1, DAPK1, ASPNAT, HARS2, ASCC2, NOCT, NARS2, ABHD15, NOM1, RIOK2, MAPKBP1, MOB4, SLU7, KLHDC10, PCDHGC3, TSC2, PRDX1, CNTNAP1, RAB26, ENC1, MED29,
CRB3, BPNT1, VDAC1, DHRS3, RDX, RBPJ, CCR2, SUGCT, RAP2A, MLLT11, EGFL7, SOS2, KYAT3, SNORD87, RAB40B, UBQLN4, ANKLE2, P2RY14, PDK1, IFT88, LAG3, RXRB, RELA, POP5, ZMYM6,
GCC2, RBBP5, POC1B, MTF2, RAB27A, CTSE, SLC25A41, CD48, NRM, NARF, NANOS1, LRRC59, SRSF1, PLCL1, ZC3H7A, NAA25, YPEL3, APBB1IP, PTPN9, TRMT2A, TIGD5, CDT1, DNAJA1, LPGAT1, TCF4,
FOSL2, TMEM64, AFF1, GTF2H1, DDAH2, PTMA, BCAR3, PKM, CCHCR1, PURB, PSMD3, CASP7, ARL6IP5, CWC15, RNF8, STX1B, POGZ, SLC30A1, TOP3B, FUBP3, GDAP2, WWOX, AS3MT, AP1G1, NSD2,
TMEM123, TMEM164, WDR59, TUBB6, SGIP1, CAMK2G, DDX5, STN1, SNX29, CIAO3, CRYZL1, ITGB5, SCAI, UBL7, MAPK1IP1L, TGS1, GNPAT, MTX2, NEK4, UBE2D3, RSL24D1, CTR9, TMEM43, RWDD2A, ZFP3,
GYS1, MRPS15, KIT, PRRC1, IZUMO1, FAM181B, AXIN1, GORASP2, HAUS2, BRCA2, ADAT1, ID1, DLGAP4, MED23, RAPGEF6, FASTKD3, GARS1, SP9, TTC36, XRN2, FYN, TREM1, PPIA, BCL7B, ISCU,
CRTC2, SLC35B2, CEP55, FUT7, FAM76B, MIA2, FBXL15, CDC37, MVB12A, GUF1, NIBAN1, KIF15, GDI2, LHPP, MRPL1, OXCT1, HPS4, PICALM, SPRED1, SLC60A1, FYTTD1, KLHL25, ANKRD40, EMP1, TRIM26,
CLIC1, PKD2L2, SRP19, TNFRSF21, DYNLT2B, RCAN2, ATRIP, JAG2, LRCH3, RFK, CCDC126, ITPR3, CLASP1, UBE2R2, DDX55, TSPAN32, STOML1, PSTK, EPB41L4A, XRN1, IFNGR2, HMG20A, GTF2H5, HIPK1, ENTPD6,
ABHD14B, UBE2J2, NEURL3, PPM1A, SMYD4, CEBPA, NCBP1, RABGAP1, RIPOR1, PANK2, SSRP1, RIN3, AURKAIP1, CELSR3, AKAP13, WDR43, UBE2F, ADH5, POR, ITCH, MKRN2, CERCAM, OSBPL2, ASB15, SDCBP,
MAPK11, EFCAB7, TNIK, CFLAR, NOL7, AGPAT5, CCPG1, PAK1IP1, ASF1B, CD101, F10, TSR1, IFFO2, CNST, KIF1C, RASAL1, MYO6, ZMYM2, LRP8, ZC3H7B, SLC30A4, BTBD19, YIPF4, DROSHA, ITPRID2,
KDM5B, PHLPP1, CTXN1, RCN2, WDR25, ING3, SLC9A1, THADA, MKS1, VAV3, HJURP, CCDC59, GPATCH2, RELT, CAMLG, SOCS1, TPD52L2, TMEM135, NBN, AZI2, HES1, RNF14, UBE2N, EEF2K, TMEM70,
UCHL5, SYPL1, PRPF6, AMBRA1, DNA2, CALM1, PBRM1, ADIPOR1, ARNT, DVL1, RAB8A, TRIB1, EEF1D, RPL31, TAP1, CLEC5A, ATP6V1G2, ABCA3, DCP2, ZMIZ1, H3C6, AK1, MEX3B, RPL28, IFT54,
TOR1AIP2, MAP3K3, SCAF8, SLC48A1, MATR3, TSSK6, CHCHD1, TIMM8B, PTGR2, MGAT2, CCDC159, ELK4, ARL15, CDCA3, MPC2, GNB1, CFAP58, ACOD1, JUND, AGBL5, PMS2, ADPGK, FAM117B, ALKBH5, TACO1,
TRIP10, NCAPD3, DUS3L, DHX8, TSPAN4, COQ10B, KIFC1, BORCS5, CUL7, METTL9, CCDC78, MOGS, XTBD1, KPNA1, HSPA4L, H2AC15, SAR1B, SEC23IP, TPP2, EIF4EBP1, SRD5A3, DENND6A, METTL21A, IL17RD, MPC1,
CLVS1, GIN1, SPG21, HRH2, MRPL28, EIF4E2, VTN, PIM2, NDUFA8, GOLGA4, KAZALD1, EBI3, CCDC138, NAA20, MAP3K2, USF1, SUPT3H, RHPN2, GLE1, TOR2A, DNAJB12, KLF1, ATPAF1, RNF138, B4GALT3,
VCL, MINPP1, PFDN2, TRIM16, SSBP4, ZWINT, ESYT2, SNAP29, ACBD4, LMF1, SLC38A6, MYO1F, HDGF, ABI2, PTAFR, ABL1, IFT140, CBX3, PF4, LSM2, YWHAE, BABAM2, MYADM, ARID1B, USP18,
DNMT3B, RHOQ, NDUFS7, XRRA1, TXNL4A, DPP8, ZFP1, SPEG, ANTKMT, NFAT5, RTN4IP1, PDCL3, RNU7-1, TERF1, SNX17, CREB1, TBCC, FEM1A, GDPD5, PLSCR2, LPAR5, ARID4A, PPP2CB, SIPA1L1, DUSP4,
NOTCH2, PITPNB, TTLL4, MORC3, HMGB2, CCNT2, ESRRG, CKS2, ODF2L, GIGYF2, MAFG, BAMBI, CREB3, MAFF, CASP8, SLC8B1, STX16, CC2D1B, WDR36, PKN3, ZC3H12D, ELOVL5, FBXO34, FZD4, ARL1,
ZNF638, CTSA, P2RY1, EIF1B, STIMATE, PHYH, IRAK2, PVT1, HCFC1R1, NEDD8, RBM10, PTGS1, H4C14, PPIG, PRMT9, PDE10A, CITED2, CLK4, WIF1, RAMP1, CFAP70, ANKHD1, STAT1, CUL2, SLC61A1,
ALKBH7, SNORA16A, EIF5B, GNL1, TRMU, SNX15, RPL10A, DHRS13, CLK2, ARID3A, ZCCHC8, IMP4, PARP9, MCOLN1, FUS, RPS21, ACVR2B, RRM2, SIRPA, CBX8, ELMO1, SLC19A2, ABHD13, PPP4R3B, DDX11,
ATIC, EML4, FAM171B, MIER1, SLC9D1, GCLM, FUT8, TUBA4A, PYCR2, CCDC142, PKNOX1, PIP5K1C, ZC3H15, FAM185A, GM2A, ABLIM2, TUSC3, HIGD2A, ALDH9A1, OPA1, CISH, LRP11, TFEB, GINS3, CRIM1,
KAT6A, B4GALT7, BHLHE40, TESMIN, PTGER3, RBP2, ACVR2A, PLEK, SHOC2, CMTM3, DNTTIP2, ZBED4, ATP6V1B2, NEURL1B, KLHL7, VPS36, SNCB, CRYZ, BLTP3B, INTS7, CSDE1, TCP11L2, MIR345, RABIF, ADCY3,
PER2, MAPDA, RPTOR, YARS1, SLC35G1, TRMT112, VTI1A, APOA1, H1-1, ISG20L2, ARPC5, SERTAD1, CAMKK2, NDUFAF3, HEXIM2, NUDT1, TRIP6, MMP15, GCNT4, ACBD5, ZHX2, CELF6, AGPAT1, INSIG1, SFT2D1,
ZNRF2, RNU11, SNAI1, PPP3R1, RGS14, HPCA, TGFB1, MRPL21, MRRF, PYROXD1, DDX31, DNAJC11, H1-2, P2RX4, ADCK2, DOCK8, PRKAR1A, TRIP4, GTF2E2, LY6G6F, CDK19, NUP50, KAT6B, THOC1, WDR5,
DDX51, ZFP36L2, SOD2, STIL, ARPC2, TMEM176A, PLCL2, ING5, RDH14, PUS10, CASP9, PPDPF, AHSA1, REV3L, AGFG1, ADAMTS6, CREG1, GLIS2, BICD1, GANAB, MARCKSL1, MIR762, SLC25A44, LONP1, MIR7-2,
COX5B, HAVCR2, UNC50, DNAJC30, SLC35F5, TMED10, TRIM24, RUMY1, POLR2J, GMIP, SNORD43, WDR76, ACTN1, TRIM11, LIX1, STARD7, MGAT5, NT5C2, GGNBP1, LY96, NPDC1, DOP1A, MAF1, FFAR1, MIRLET7I,
TSC22D4, FAM174A, LBH, NUP205, ZNF512B, ANKMY2, ADAM10, PTPRN, B3GAT2, CCDC18, NUFIP1, ARHGAP1, THAP6, KCTD11, RPL35A, GEMIN6, CCR10, EIF2B5, CSTF3, EIF2D, SCAMP4, DOHH, DNTTIP1, CTNNA1, CLEC4D,
ITPKB, PIF1, S1PR4, CMPK2, FMNL1, NAA60, VAMP4, CERS4, MYG1, TEKT2, BCL2L11, PCDH7, SLC25A24, SDHB, TBL1XR1, DLST, RANBP2, NEK8, XBP1, DDOST, BAHCC1, ST7, CD320, RAB33B, ARPP19,
ZYX, MRPL4, SOX4, CATSPERD, MTHFD2L, COLGALT2, RC3H1, ARL8B, CUEDC2, FOXC1, HLTF, CD81, RGL2, H1-3, ARHGEF11, ALG14, SFPQ, TAF15, IMPACT, KBTBD7, FOXB2, ANP32A, ZFP57, HGFAC, RNPEPL1,
VWA1, ABRAXAS2, XPO1, MSL2, LIN9, PLA2G2F, ACBD3, SPI1, TRIM7, LIPT2, SRRM2, POMP, BCS1L, NUP37, SLC18A1, RAB29, LZIC, RBBP6, ACBD6, IRF2BP1, PNN, ARL4D, KIFAP3, R3HDM1, MGST2,
GK5, CAPG, CRCP, TREM2, DCAF10, ZCWPW1, PPP1R21, ANAPC10, PELI1, STX1A, TRMT1, HUWE1, PTEN, TUBB3, TMEM192, SNORD89, ZC3H13, ACTR3B, RHOC, ABCG1, FCHSD2, IER2, RAB34, UBE3A, VAV1,
NECAP1, MAN2C1, NCEH1, PPP1R15B, MIPEP, UPF3A, IFT20, FAIM, RSPH9, VAC14, PPARD, DMWD, RNF150, AHDC1, MRPL20, WDR90, COPS7B, RAD1, IVNS1ABP, CAMTA1, TSPYL4, ZBTB14, SNN, HSPA5, TRIM35,
HCST, FAM120B, EEIG1, CUTC, STRADB, ANKRA2, PIGC, RETREG2, SND1, SLC35D3, POFUT3, EID1, MUTYH, RPS29, EHD2, LYRM2, ADK, DUSP2, LRRC40, LMBRD1, ZCCHC2, LYPLAL1, FBXO43, HINT1, MIR182,
METTL17, ARHGEF2, BMPR2, LGALS1, MRPL53, MYBBP1A, NAGLU, LRGUK, PET117, RDH10, SETD2, PRELID1, SIK3, DOCK4, CSTF2T, GDF9, NIBAN3, RAB36, CTNNB1, PI4K2A, AGAP1, GPX1, ELOVL7, CCNG2, INTS9,
ASCC3, BANP, RPLP0, PRRG2, ATG9A, PRKCH, MOB1B, PLD2, RAPGEF1, EEA1, PAQR8, NMNAT3, DGKD, INTS4, BCL10, FAF2, ITGB3, TUSC1, NTAN1, CASP3, ACOT4, ZFP28, RASL11A, PLPP5, GTF2H3,
NKTR, DCP1A, MAN2A1, FAHD1, NUP160, TMX2, CLN5, HEATR6, RNF167, CCNJL, CYB5B, FOXJ3, HOXD8, INHA, ATP13A2, ATP6V1C1, MRPL57, MNT, VPS37A, ANKS1A, ATP2A3, ANKRD9, RAD51B, PALS2, SARAF,
SPHK2, NHERF1, NCBP2, GSR, SLC39A7, IFNAR1, KMT5B, HMGA1, NUFIP2, LYAR, PIK3C2B, RMDN1, ACTR8, ROCK2, DEF6, KRT86, B3GNT2, TIMCC, PSMD2, MRPS34, ETNK1, SMARCA2, CHRAC1, KCTD9, ATG4B,
ANKZF1, NOS3, MAP4K4, PYROXD2, PPP3CA, NEU4, CIC, NFKBIE, FKBP3, RHOT1, MIR760, DBT, MIEF2, SHROOM3, DUT, MRPL58, DNM3OS, PAPLN, FBXL14, GLRX5, STMN1, ERCC1, MED4, ITGAL, MMP9,
MRE11, WDR47, PPP1R7, JAK2, TMEM39A, HIBCH, SMAD7, ECHDC1, CALR, KAT2B, UBE2G1, TANGO6, LGALS9, TSLIG1, MCM3AP, RABEP2, MX2, SREK1IP1, ARHGEF1, POLR2F, VPS18, TRIM8, USPL1, H1-4, MRPL30,
TXNDC2, STX4, TOPBP1, CDC25A, CTCF, NUS1, DNAJB2, NIPSNAP1, NTN5, DRC3, SLC7A8, PHC2, PYGO2, RPL37, NEMP1, HDDC2, GALR3, DPM1, ID3, RNF139, PRCP, LETMD1, RINT1, CCDC134, PURG,
COG2, ERLIN2, GNAQ, KLHL27, TTC7A, SLC68A1, USP40, CTDSP1, LTB, PIGG, ADAT2, ARL8A, KMT2E, SNAP25, FBXO10, DNAJB6, MAP2K7, PGAM1, XKR7, PPP4R1, PIM1, TSPO, MPND, DOCK3, WNK4,
STARD3, NUDT5, NME4, ARRB2, DUS2, MTCH2, EXOC6, LPAR6, FZD7, FANCM, MICAL1, TBL2, BAIAP2, PAFAH2, GMPPA, ADCK5, RUNX3, TARS3, HYDIN, MPG, SLC44A4, DNAAF10, SMPD4, KCTD20, LTA4H,
MLLT10, BIRC5, ZGPAT, SHISA5, COL11A2, FMN2, MRPL44, RNF43, TMEM88, PLCB3, CTDSPL2, SCCPDH, POLR2H, DEDD, KPTN, GPD2, GALNT11, FKBP1A, E2F5, CCT7, RRM1, PRPF31, SLC11A1, RHBDD3, GRK6,
TTYH2, MVK, SMC1A, PNP, ADD3, EGR1, MDC1, LMBRD2, GCAT, TRIM17, SIKE1, FOXO1, BEND3, ZC3H6, SPART, CFL1, PTPN21, NDFIP1, TIPARP, NPPB, KIN, XPO5, LRRC8B, ITM2C, ACSF3,
DTWD1, ARID5A, PTPMT1, UBE2Q1, GLUL, ACSS2, LRRC47, RAB6A, ADRM1, PIGT, PARM1, BBS10, H1-8, SAFB, STX18, YY1, SEH1L, TAF13, LRRIQ3, MAPK1, KRCC1, PTPN7, APOE, ECI1, POU4F2,
FBXO36, SNAPC5, H1-5, FOXN2, FOXK2, IL10, NUBP1, LAPTM5, CDC7, SFT2D3, BRPF3, ATP5F1D, RPLP1, AKAP8L, TBC1D1, UBE2G2, BRD9, TXNL4B, SLC1A5, SIGMAR1, CMTR1, PLEKHA1, CAPZB, CCDC6, PDCD7,
ZNHIT2, GPR137C, CDK6, TAF4B, CLCN7, RPE, IL2RG, PDPK1, YPEL1, PSAP, MTX3, ANO6, LMO2, CTU2, PTPN22, CAPN10, PEX1, OPLAH, LRRC58, UBR3, SRP9, P2RX1, TOMM20, EPRS1, NBEAL1,
CD274, LRRK2, SDF4, RUNDC1, CNNM2, CSPP1, APOBR, LMNB1, SLC15A3, CCDC88A, CD3E, PNKP, SNRPC, TRIAP1, EXTL2, NDUFS2, TKT, STK4, XRCC5, TRAPPC5, PPM1B, C1QTNF3, MAPK12, TMEM38A, TAS1R1,
ACADSB, LANCL3, DBNL, TM2D2, EPM2AIP1, MIR219A1, TREML2, GAPDHS, DHX16, AP3B1, ATL1, RNF125, OMA1, PSMB2, SNORA24, TMCO1, ORAI3, MYH3, DEF8, CNRIP1, KLHDC2, TXNRD2, HS6ST1, BOLA3, ANKRD16,
ZBTB12, POMT1, CXXC5, AGBL3, TUBB4A, H2AX, CHD9, MIR338, PPP1R10, CENPL, BAP1, CLCN2, HNRNPL, RNPS1, VSTM2L, TUT4, MTMR6, RPS28, ELP2, DRC8, PPIF, MORN2, ARSG, EIF4A2, SNORD45C,
TSEN34, IKZF1, ARHGAP30, VIM, CAB39, MRPL9, WDR75, TOB1, SYNJ1, PIK3R2, HSPE1, FMC1, PRAM1, CHORDC1, RAB1A, IRF2, IFRD2, EP300, TEAD3, CYP20A1, IER3IP1, EAF1, TNNC1, PGGHG, ZSCAN10,
SOX5, MALT1, MOCS1, DLK2, SNTB2, TWNK, DENND4B, DEPDC1B, HOXA5, PLD4, NDUFB3, SNRPA1, CD164, PARP4, CUL4A, TRRAP, MGAT1, CHST12, SPSB2, ZBTB9, NFATC3, TBC1D19, CASTOR1, EIF2B3, CDCA7,
GDF15, IGSF8, ORMDL1, CYP2W1, NKPD1, CHMP6, MRPS10, DTX4, H1-0, LYSMD1, TSLIG3B, SGF29, USP4, TPM4, MCPH1, CTBS, RCOR2, ENO3, ADAMTS10, NDE1, MBD2, PTGS2, RHBDL3, MXI1, TTC1,
ELK1, GPR39, CLYBL, EFNA1, CHST8, CDC16, LYN, NDUFA11, THAP12, GADD45G, RMI1, WDR11, ZBTB11, DRG2, GTF2H4, KBTBD4, YOD1, CDKN1A, VPS4A, GPS2, SACK1D, FLOT1, ARHGEF4, DNAAF1, ATP10A,
BPHL, ABCC1, OGG1, GET1, VARS1, MOCS3, MRPL38

Experiment (factor, PMID, method, cell type, species): GFI1B 20887958 CHIPSEQ HPC7 MOUSE
